Streptomyces olivaceus: curated Gene Ontology annotations
Source: UniProt-GOA
Evidence codes: IDA direct assay

hexosyltransferase activity (molecular function, GO:0016758)
- elmGT (Elloramycin glycosyltransferase ElmGT): enables, IDA PMID:11306350

methyltransferase activity (molecular function, GO:0008168)
- elmMIII (8-demethyl-8-(2,3-dimethoxy-alpha-L-rhamnosyl)-tetracenomycin-C 4'-O-methyltransferase): enables, IDA PMID:11376004
- elmMI (8-demethyl-8-alpha-L-rhamnosyl tetracenomycin-C 2'-O-methyltransferase): enables, IDA PMID:11376004
- elmMII (8-demethyl-8-(2-methoxy-alpha-L-rhamnosyl)-tetracenomycin-C 3'-O-methyltransferase): enables, IDA PMID:11376004

antibiotic biosynthetic process (biological process, GO:0017000)
- elmMIII: involved in, IDA PMID:11376004
- elmMI: involved in, IDA PMID:11376004
- elmMII: involved in, IDA PMID:11376004
- elmGT: involved in, IDA PMID:11306350

methylation (biological process, GO:0032259)
- elmMIII: involved in, IDA PMID:11376004
- elmMI: involved in, IDA PMID:11376004
- elmMII: involved in, IDA PMID:11376004
